Congenital generalized fibromatosis
Homo sapiens, Enrichr library Rare Diseases AutoRIF Gene Lists

Set type: genes associated with a disease
Resource: https://amp.pharm.mssm.edu/geneshot/

Genes (22):
ACTB, F3, BAX, SRI, CD34, NTRK3, PALM, NDRG4, KCNH1, DCC, PTPRG, LAT, CCNQ, NBN, NOTCH3, ETV6, MYC, PDGFRB, FLNA, RET, ACTA2, MYH10
